Organism: Gallus gallus
Source: Gene Ontology annotations
Aspect: molecular function
Evidence codes: IBA biological aspect of ancestor; IEA electronic annotation

Genes annotated directly (1):
- SLC25A29 (solute carrier family 25 member 29): enables, IBA; IEA

GO term: high-affinity lysine transmembrane transporter activity
Enables the transfer of lysine from one side of a membrane to the other. In high-affinity transport the transporter is able to bind the solute even if it is only present at very low concentrations.
Identifier: GO:0005292
Synonyms: high affinity lysine transmembrane transporter activity
Parent terms: is a high-affinity basic amino acid transmembrane transporter activity; is a L-lysine transmembrane transporter activity
